# X-linked dominant chondrodysplasia, Chassaing-Lacombe type ORPHA:163966

Organism: Homo sapiens
Source: Enrichr library Orphanet Augmented 2021
Set type: genes associated with a disease
Resource: http://www.orphadata.org/

Genes (101):
MADD, APBB3, LENG8, TTLL3, GBA2, LZTR1, PI4KAP2, MAPK8IP3, SH2B1, PPP6R2, FCSK, PNPLA7, CYP2D7, CCNL2, MZF1, TSC2, NEIL1, AHSA2P, FAM193B, CUL9, NSUN5P1, C4A, NISCH, ITIH4, ENGASE,
MST1, SLC25A29, CDK5RAP3, CDK10, CLCN6, PCED1A, SUGP2, PTOV1, AKAP8L, L3MBTL1, PKD1, TSPOAP1, GIGYF1, TMEM175, ACBD4, CLSTN3, CCDC154, PILRB, FHIP2B, MATCAP1, WASH2P, IGFALS, MAMDC4, MYO15B, SGSM2,
ZNF76, SGSM3, SLC35E2B, IL11RA, AMT, MAN2C1, CIRBP, USP20, SPPL2B, ACAD10, WASH6P, HDAC5, HECTD4, CPT1B, GRIPAP1, TMEM94, PCSK4, CYP2D6, NPIPA1, TRPV1, MST1P2, NUMA1, ACAP3, SCNN1D, PFKL,
PACS2, PKD1P6, VARS2, ADAMTS13, KLC4, WASH5P, TUBGCP6, RECQL5, KDM4B, HDAC6, ABCD4, SEMA6C, ZSWIM8, CROCCP2, CROCC, HEXD, ARHGAP33, PLA2G6, MAN2A2, PAN2, SSPOP, SLC25A42, SEC31B, MAU2, MYO18A,
PHKA2
